Relations of Homo sapiens MON1A in curated interaction databases, through Pathway Commons

MON1A interacts with AP1M2 (BioGRID) [PMID 26344197]; GFI1B (IntAct/BioGRID/HPRD) [PMID 16713569]; MAPK6 (IntAct/BioGRID) [PMID 21900206]; MON1B (IntAct) [PMID 20434987]; PTGES3 (BioGRID) [PMID 33961781]; RAB7A (BioGRID) [PMID 29360040, 34432599]; RABGEF1 (BioGRID) [PMID 20434987]; RGS2 (IntAct/BioGRID) [PMID 21900206]; RMC1 (IntAct/BioGRID) [PMID 33144569]; SP6 (IntAct/BioGRID) [PMID 26186194, 28514442, 33961781]; TAB1 (IntAct/BioGRID) [PMID 21900206]; TRIM39 (BioGRID) [PMID 33846303]; VPS33A (IntAct/BioGRID) [PMID 20434987]; XPO1 (BioGRID) [PMID 26673895].
MON1A is in a complex with CCZ1 (IntAct) [PMID 14681455, 33144569]; CCZ1B (IntAct) [PMID 14681455, 33144569]; RMC1 (IntAct) [PMID 14681455, 33144569].